SNX4 (Saccharomyces cerevisiae): relations recorded in curated interaction databases

SNX4 interacts with CCR4 (BioGRID) [PMID 29158339]; COG1 (BioGRID) [PMID 20065092]; COG2 (IntAct/BioGRID) [PMID 15263065, 20065092]; COG3 (BioGRID) [PMID 20065092]; COG4 (BioGRID) [PMID 20065092]; COG6 (IntAct/BioGRID) [PMID 15263065]; CWC25 (IntAct) [PMID 14690591]; FCP1 (BioGRID) [PMID 22875988]; IMD3 (IntAct) [PMID 16429126]; NAB2 (BioGRID) [PMID 19840948]; SLA2 (IntAct) [PMID 16429126].